Organism: Homo sapiens
Source: Gene Ontology annotations
Aspect: biological process
Evidence codes: IEA electronic annotation

Genes annotated directly (1):
- IL13 (interleukin 13): involved in, IEA

GO term: positive regulation of pancreatic stellate cell proliferation
Any process that activates or increases the frequency, rate or extent of pancreatic stellate cell proliferation.
Identifier: GO:2000231
Parent terms: is a positive regulation of fibroblast proliferation; is a regulation of pancreatic stellate cell proliferation
Regulates: positively regulates pancreatic stellate cell proliferation
